Organism: Mus musculus
Source: Alliance of Genome Resources disease annotations
Evidence codes: IEA electronic annotation

Associated genes (1):
- Ar (androgen receptor): implicated via orthology, IEA based on AR (Hsa)

Disease: partial androgen insensitivity syndrome
An androgen insensitivity syndrome that is characterized by a 46,XY karyotype and testes that produce age-appropriate androgen levels but have undermasculinized external genitalia due to defects in androgen action.
Identifier: DOID:0080776
Synonyms: ANDROGEN INSENSITIVITY, PARTIAL, WITH OR WITHOUT BREAST CANCER; FAMILIAL INCOMPLETE MALE PSEUDOHERMAPHRODITISM, TYPE 1; PAIS; partial androgen insensitivities; Partial Androgen Insensitivity; Partial Androgen-Insensitivity Syndromes
Parent terms: is a X-linked recessive disease; is a androgen insensitivity syndrome
